# regulation of cartilage development

Organism: Macaca mulatta
Source: Gene Ontology annotations
Aspect: biological process
Evidence codes: ISS sequence or structural similarity

Any process that modulates the rate, frequency, or extent of cartilage development, the process whose specific outcome is the progression of the cartilage over time, from its formation to the mature structure. Cartilage is a connective tissue dominated by extracellular matrix containing collagen type II and large amounts of proteoglycan, particularly chondroitin sulfate.

Genes annotated directly (1):
- SOX9 (SRY-box transcription factor 9): involved in, ISS

Further genes annotated to more specific terms (31):
- ADAMTS12 (ADAM metallopeptidase with thrombospondin type 1 motif 12)
- ADAMTS7 (ADAM metallopeptidase with thrombospondin type 1 motif 7)
- BMP10 (bone morphogenetic protein 10)
- BMP2 (bone morphogenetic protein 2)
- BMP4 (bone morphogenetic protein 4)
- BMPR1B (bone morphogenetic protein receptor type 1B)
- BMPR2 (bone morphogenetic protein receptor type 2)
- CCN4 (cellular communication network factor 4)
- CHADL (chondroadherin like)
- EFEMP1 (EGF containing fibulin extracellular matrix protein 1)
- GDF2 (growth differentiation factor 2)
- GDF5 (growth differentiation factor 5)
- GDF6 (growth differentiation factor 6)
- GREM1 (gremlin 1, DAN family BMP antagonist)
- LOXL2 (lysyl oxidase like 2)
- MDK (midkine)
- NKX3-2 (NK3 homeobox 2)
- PKDCC (protein kinase domain containing, cytoplasmic)
- PTHLH (parathyroid hormone like hormone)
- PTPN11 (protein tyrosine phosphatase non-receptor type 11)
- RFLNA (refilin A)
- RFLNB (refilin B)
- SIX2 (SIX homeobox 2)
- SMAD3 (SMAD family member 3)
- SMAD7 (SMAD family member 7)
- SNAI2 (snail family transcriptional repressor 2)
- SOX5 (SRY-box transcription factor 5)
- SOX6 (SRY-box transcription factor 6)
- TGFBR1 (transforming growth factor beta receptor 1)
- ZBTB16 (zinc finger and BTB domain containing 16)
- ZNF219 (zinc finger protein 219)

Identifier: GO:0061035
Parent terms: is a regulation of multicellular organismal development
Regulates: regulates cartilage development
Child terms with annotated genes: regulation of chondrocyte differentiation (26); positive regulation of cartilage development (18); negative regulation of cartilage development (14)
